# ZNF684 (zinc finger protein 684)

Organism: Homo sapiens
Source: ChEA3 tissue library, prostate
Content: genes co-expressed with the factor in samples of this tissue

Co-expressed genes (300):
TNFRSF4 MMP23B FAM43B CLCNKA CD164L2 UBE2FP3 FCN3 TMEM240 UBL4B HES5 RP5-1056L3.3 SLC2A7 CFAP144 DMBX1 TNFRSF18 CYP4Z1 AKR7A3 HCRTR1 FAM167B SLC6A17 AKR7L CALML6 KANK4 PERM1 CFL1P6
AZIN2 GJA4 TBX15 EPHA8 IL23R GPR3 CFAP276 IL22RA1 PRDM16 TTLL10 GPX7 GABRD RAB42 OVGP1 CFAP57 TAFA3 CCDC163 IAPP TNNI3K TEX38 KCNQ4 SPAG17 DIRAS3 BCL2L15 BMP8B
DISP3 MST1P2 PLPPR4 GIPC2 IL12RB2 EVA1B MMEL1 SLC45A1 KIF17 GLIS1 RHBG FTH1P1 FAAHP1 ST6GALNAC3 CCDC24 FAM110D GRIK3 ZNF691 PLA2G5 FOXO6 TEKT2 RP5-1052I5.2 HSPE1P8 DNASE2B OLFML3
RP4-635E18.9 RSPO1 CIROZ LDLRAD2 RP11-570L14.1 BEST4 HAO2 ZYG11A CSMD2 SYPL2 DIPK1A ZMYND12 DIO1 MATN1 TMEM61 HPCA CHCHD2P6 ANO7L1 EXTL1 OXCT2 CPLANE2 C1QA ADGRL4 SCNN1D ANKRD13C-DT
SYT6 ATXN7L2 MTMR9LP C1QTNF12 BMP8A LURAP1 CH17-60O17.11 IGHVII-44-2D RHCE FNDC5 SMIM1 ST3GAL3 LDLRAD1 OSCP1 PPM1J TFAP2E C16orf95 FHAD1 CORT COL24A1 AC008759.1 EFCAB7 SLC25A34 CHD5 RP11-490K7.4
SLC24A2 PLA2G2F AC090154.1 SLC66A1 RP4-740C4.5 ABCA4 FAM86B3P RP11-486B10.4 TMIGD3 HTR1D NKAIN1 BEND5 CTRC RPS15AP10 ANKRD65 CENPS-CORT RP1-27O5.3 MUTYH CCDC17 SLC30A2 TIE1 SYDE2 ANGPTL3 INSL5 SPATA1
C1orf50 C1orf159 ZFP69B GPATCH3 EPHX4 AUNIP KDF1 ZNF215 RP11-58A11.2 WNT4 HES4 C1QC GFI1 FAM229A RP11-231P20.2 TAL1 NCMAP MDS2 GPR61 CZIB ZSWIM5 DYNLT4 ZBTB48 EPHA10 PARS2
ZSCAN20 CNKSR1 RPL11 SVBP C1orf216 TLCD4-RWDD3 MCOLN2 CYP2J2 CLCNKB AK5 MIIP CTH MTCO1P12 EXO5 PPIH NPPA KCNG4 TOE1 ARMH1 TRIM45 TRIT1 ZNF593 ATG4C PPIEL FPGT-TNNI3K
ZFP69 MED18 AMIGO1 PLEKHN1 DCDC2B C1orf210 MECR RP11-767N6.2 TSSK3 AP4B1 DNAI4 SLC44A3 KTI12 IGSF21 SLC16A4 RP5-864K19.6 DFFB IFT25 RBP7 ACTG1P4 MKNK1 FBXO44 MORN1 ST7L CFAP74
IQCC CCDC28B TEX46 ADORA3 TP73 HMGCL ANKUB1 AP003068.18 SAMD13 ADGRB2 FAM169BP TAS1R3 TRIM62 RAVER2 RPL22 SLC35E2A RP11-465B22.3 THAP3 MXRA8 AC093826.1 AGMAT MICOS10 PITHD1 ZBTB17 CASS4
CAMTA1 HPDL TRNAU1AP CIMAP3 PDIK1L RER1 TMEM39B GJA9 TMEM52 UBXN10 FAM131C KCNA2 CASP9 INTS11 ANAPC10P1 FPGT RNF220 TRMT13 PIGV PLA2G2D RP11-422P24.9 C1QB CCDC170 CD101 RP5-1115A15.2
C1orf122 SPOCD1 RP4-533D7.3 CLCC1 TSLIG1 KCNA3 HMGB3P10 PPCS ELOCP19 ATAD3B RP11-157D18.2 RHBDL2 RPL7P7 SNIP1 AMPD1 DMAP1 MASP2 SMIM12 ZMYM6 AMY2B HEYL STPG1 CALR4P SLC5A9 PRORSD1P
